Crassostrea virginica: curated Gene Ontology annotations
Source: UniProt-GOA
Evidence codes: IDA direct assay; ISS sequence or structural similarity

ATP hydrolysis activity (molecular function, GO:0016887)
- Q92193 (Actin): enables, ISS

double-stranded DNA binding (molecular function, GO:0003690)
- cGLR1 (Cyclic GMP-AMP synthase-like receptor 1): enables, IDA PMID:37379839

lysozyme activity (molecular function, GO:0003796)
- lysoz3 (Lysozyme 3): enables, IDA PMID:20633278
- lysoz2 (Lysozyme 2): enables, IDA PMID:17160350
- lysoz1 (Lysozyme 1): enables, IDA PMID:15364284

serine-type endopeptidase inhibitor activity (molecular function, GO:0004867)
- Q30HU9 (Serine protease inhibitor Cvsi-1): enables, IDA PMID:16872855
- CVSI2 (Serine protease inhibitor Cvsi-2): enables, IDA PMID:19464375

extracellular region (cellular component, GO:0005576)
- lysoz3: located in, ISS
- Q30HU9: located in, IDA PMID:16872855
- CVSI2: located in, IDA PMID:19464375
- lysoz1: located in, IDA PMID:15364284

antibacterial innate immune response (biological process, GO:0140367)
- lysoz2: involved in, IDA PMID:17160350

defense response to Gram-negative bacterium (biological process, GO:0050829)
- lysoz3: involved in, IDA PMID:20633278
- P85008 (Defensin-1): involved in, IDA PMID:16297885
- lysoz1: involved in, IDA PMID:15364284

defense response to Gram-positive bacterium (biological process, GO:0050830)
- P85008: involved in, IDA PMID:16297885
- lysoz1: involved in, IDA PMID:15364284

innate immune response (biological process, GO:0045087)
- P85008: involved in, IDA PMID:16297885
